Organism: Bos taurus
Source: Gene Ontology annotations
Aspect: biological process
Evidence codes: IBA biological aspect of ancestor; IEA electronic annotation

Genes annotated directly (5):
- ATP6V0A1 (ATPase H+ transporting V0 subunit a1): involved in, IEA; IBA
- ATP6V1G3 (ATPase H+ transporting V1 subunit G3): involved in, IBA
- ATP6V1H (ATPase H+ transporting V1 subunit H): involved in, IBA
- ATP6V1G2 (ATPase H+ transporting V1 subunit G2): involved in, IBA; IEA
- ATP6V1G1 (ATPase H+ transporting V1 subunit G1): involved in, IBA; IEA

Genes annotated directly: involved in, IEA (4):
- ATP6V1C1 (ATPase H+ transporting V1 subunit C1)
- ATP6V0D1 (ATPase H+ transporting V0 subunit d1)
- ATP6V0A4 (ATPase H+ transporting V0 subunit a4)
- ATP6V1D (ATPase H+ transporting V1 subunit D)

GO term: synaptic vesicle lumen acidification
The acidification of the synaptic vesicle lumen via transport of protons into the vesicle. The resulting electrochemical gradient powers neurotransmitter loading.
Identifier: GO:0097401
Synonyms: synaptic vesicle lumen pH reduction; synaptic vesicle proton loading
Parent terms: is a establishment of localization in cell; is a neuron cellular homeostasis; is a proton transmembrane transport; part of synaptic vesicle maturation; part of synaptic vesicle cycle
